GO term: calcium ion transport
Species: Candida tropicalis MYA-3404
Database: Gene Ontology annotations
Description: The directed movement of calcium (Ca) ions into, out of or within a cell, or between cells, by means of some agent such as a transporter or pore.
Identifier: GO:0006816
Synonyms: calcium transport
Parent terms: is a metal ion transport
Child terms with annotated genes: calcium ion import (4)
Aspect: biological process
Evidence codes: IEA electronic annotation

Genes annotated directly: acts upstream of or within, IEA (5):
- ECM7 (Ecm7p)
- CCH1 (Cch1p)
- MID1 (Mid1p)
- PMR1 (Ca(2+)/Mn(2+)-transporting P-type ATPase)
- VCX1 (Vcx1p)

Further genes annotated to more specific terms (2):
RCH1, FIG1
